Organism: Danio rerio
Source: Alliance of Genome Resources curated wild-type expression
Aspect: zebrafish anatomy

Genes expressed here (34):
- gpatch3 (G-patch domain containing 3): (Larval:Day 4, immunohistochemistry) PMID:28397860
- hspb8 (heat shock protein family B (small) member 8): (Hatching:Long-pec, RNA in situ) PMID:18161059
- bmper (BMP binding endothelial regulator): (Hatching:Long-pec, RNA in situ) PMID:16439480
- wnt9a (wingless-type MMTV integration site family, member 9A): (Larval:Protruding-mouth, RNA in situ) PMID:21093584
- sgcd (sarcoglycan, delta (dystrophin-associated glycoprotein)): (Hatching:Long-pec, RNA in situ) PMID:16650823; (Larval:Day 5, RNA in situ) PMID:16650823; 1 more
- myhz1.2 (myosin, heavy polypeptide 1.2, skeletal muscle): (Larval:Protruding-mouth, RNA in situ) PMID:24523292; (Hatching:Pec-fin, RNA in situ) PMID:24523292
- hspb1 (heat shock protein family B (small) member 1): (Hatching:Long-pec, RNA in situ) PMID:18161059
- scxa (scleraxis bHLH transcription factor a): (Larval:Protruding-mouth, RNA in situ) PMID:31100023
- myf5 (myogenic factor 5): (Hatching:Long-pec, RNA in situ) PMID:21051334
- actc1b (actin alpha cardiac muscle 1b): (Larval:Protruding-mouth, RNA in situ) PMID:29420541
- myhz2 (myosin, heavy polypeptide 2, fast muscle specific): (Larval:Protruding-mouth, RNA in situ) PMID:24523292; (Hatching:Pec-fin, RNA in situ) PMID:24523292
- lbx2 (ladybird homeobox 2): (Hatching:Long-pec, RNA in situ) PMID:22077099
- myog (myogenin): (Hatching:Long-pec, RNA in situ) PMID:20885977
- acta1a (actin alpha 1, skeletal muscle a): (Larval:Protruding-mouth, RNA in situ) PMID:29420541
- myhz1.1 (myosin, heavy polypeptide 1.1, skeletal muscle): (Hatching:Pec-fin, RNA in situ) PMID:24523292; (Larval:Protruding-mouth, RNA in situ) PMID:24523292
- pcdh10b (protocadherin 10b): (Pharyngula:Prim-15, RNA in situ) PMID:16261626
- myha (myosin, heavy chain a): (Hatching:Pec-fin, RNA in situ) PMID:24523292; (Larval:Protruding-mouth, RNA in situ) PMID:24523292
- meox2a (mesenchyme homeobox 2a): (Larval:Protruding-mouth, RNA in situ) PMID:25119043
- myo18b (myosin XVIIIB): (Larval:Protruding-mouth, RNA in situ) PMID:28104788
- popdc2 (popeye domain cAMP effector 2): (Larval:Protruding-mouth, RNA in situ) PMID:22290329
- jam2b (junctional adhesion molecule 2b): (Pharyngula:Prim-5, RNA in situ) PMID:26370768; (Larval:Protruding-mouth, RNA in situ) PMID:26370768; 1 more
- desma (desmin a): (Larval:Protruding-mouth, RNA in situ) PMID:33820917; (Larval:Day 5, RNA in situ) PMID:33820917
- actn3b (actinin alpha 3b): (Larval:Day 5, RNA in situ) PMID:22253474
- tbx15 (T-box transcription factor 15): (Pharyngula:Prim-15, RNA in situ) PMID:12175500; (Hatching:Long-pec, RNA in situ) PMID:12175500; 1 more
- myl2b (myosin, light chain 2b, regulatory, cardiac, slow): (Larval:Protruding-mouth, RNA in situ) PMID:29738878
- mef2d (myocyte enhancer factor 2d): (Hatching:Long-pec, RNA in situ) PMID:10330504
- scxb (scleraxis bHLH transcription factor b): (Larval:Protruding-mouth, RNA in situ) PMID:31100023
- unc45b (unc-45 myosin chaperone B): (Larval:Protruding-mouth, RNA in situ) PMID:17586488; (Hatching:Long-pec, RNA in situ) PMID:23144999
- myhc4 (myosin heavy chain 4): (Hatching:Pec-fin, RNA in situ) PMID:24523292; (Larval:Protruding-mouth, RNA in situ) PMID:24523292
- myl2a (myosin, light chain 2a, regulatory, cardiac, slow): (Larval:Protruding-mouth, RNA in situ) PMID:29738878
- desmb (desmin b): (Larval:Day 5, RNA in situ) PMID:33820917; (Larval:Protruding-mouth, RNA in situ) PMID:33820917
- smpx (small muscle protein X-linked): (Larval:Protruding-mouth, RNA in situ) PMID:32197943
- myod1 (myogenic differentiation 1): (Hatching:Long-pec, RNA in situ) PMID:23144999; (Hatching:Long-pec, RNA in situ) PMID:20014404; 4 more
- srfa (serum response factor a): (Hatching:Long-pec, RNA in situ) PMID:10330504

Further genes annotated to more specific terms (10):
- actn2b (actinin, alpha 2b)
- meox1 (mesenchyme homeobox 1)
- met (MET proto-oncogene, receptor tyrosine kinase)
- msc (musculin (activated B-cell factor-1))
- pdlim2 (PDZ and LIM domain 2 (mystique))
- ptp4a3a (protein tyrosine phosphatase 4A3a)
- six1b (SIX homeobox 1b)
- smyd1b (SET and MYND domain containing 1b)
- thbs4b (thrombospondin 4b)
- tnni1b (troponin I type 1b (skeletal, slow))

Structure: extraocular musculature
Muscle system surrounding the eye.  The extraocular musculature is derived from the neural crest. The extraocular muscles assume their adult configuration between 66 and 72 hpf.  They differentiate contemporaneously with the eye vesicle, form precise anatomic attachments to sclera and bone, and are innervated by cranial nerves 3, 4, and 6.
Identifier: ZFA:0000511
Parent terms: is a cephalic musculature
Child terms with annotated genes: medial rectus (13); dorsal rectus (6); lateral rectus (8); ventral rectus (8); dorsal oblique extraocular muscle (8); ventral oblique extraocular muscle (10)
